Organism: Mus musculus
Source: Enrichr library MGI Mammalian Phenotype 2017
Set type: genes associated with a phenotype

Genes (21):
- Adra1b (adrenergic receptor, alpha 1b)
- C1ql3 (C1q-like 3)
- Cacna1b (calcium channel, voltage-dependent, N type, alpha 1B subunit)
- Camk4 (calcium/calmodulin-dependent protein kinase IV)
- Chrna4 (cholinergic receptor, nicotinic, alpha polypeptide 4)
- Cnr1 (cannabinoid receptor 1)
- Drd1 (dopamine receptor D1)
- Drd3 (dopamine receptor D3)
- Fmr1 (fragile X messenger ribonucleoprotein 1)
- Galr1 (galanin receptor 1)
- Nacc1 (nucleus accumbens associated 1, BEN and BTB (POZ) domain containing)
- Oprm1 (opioid receptor, mu 1)
- Pdyn (prodynorphin)
- Plat (plasminogen activator, tissue)
- Pomc (pro-opiomelanocortin-alpha)
- Ppp1r1b (protein phosphatase 1, regulatory inhibitor subunit 1B)
- Rgs4 (regulator of G-protein signaling 4)
- Slc18a2 (solute carrier family 18 (vesicular monoamine), member 2)
- Slc6a3 (solute carrier family 6 (neurotransmitter transporter, dopamine), member 3)
- Tacr1 (tachykinin receptor 1)
- Taok2 (TAO kinase 2)

Gene list: MP:0009712 impaired conditioned place preference behavior
